Organism: Homo sapiens
Source: CellMarker 2.0
Tissue: Undefined
Condition: AIDS-related Non-hodgkin's Lymphoma

Marker genes (7):
- CD1A (CD1a molecule): reported as CD1; experiment (PMID 1449258)
- CD2 (CD2 molecule): experiment (PMID 1449258)
- CD3: experiment (PMID 1449258)
- CD4 (CD4 molecule): experiment (PMID 1449258)
- CD5 (CD5 molecule): experiment (PMID 1449258)
- CD7 (CD7 molecule): experiment (PMID 1449258)
- CD8A (CD8 subunit alpha): reported as CD8; experiment (PMID 1449258)

Cell type: T cell, Undefined, AIDS-related Non-hodgkin's Lymphoma
Cell Ontology: CL:0000084
Papers: [Non-Hodgkin's lymphoma and AIDS: histopathologic features]. Archives d'anatomie et de cytologie pathologiques 1992 (PMID 1449258)
